# TFAP2C (transcription factor AP-2 gamma)

Organism: Homo sapiens
Source: ChEA3, ReMap ChIP-seq library
Content: genes near the strongest ChIP-seq peaks of the factor, merged over experiments

Putative targets (1454):
PLEC, ZMYND8, MIR326, GPR137, MIR661, MIR4505, SEMA4C, BAD, ARRB1, PLCB3, PPP1R14B, LINC00963, UPK2, BCL9L, MIR4492, GRINA, FKBP2, KCNK4, MIR4669, CATSPERZ, ZNF217, SULF2, ESRRA, RN7SL688P, EFNA4,
MIDN, EFNA3, CIRBP, JUNB, CRIP2, MIR5684, PIEZO1, KRT19, KRT15, SDC4, IRF2BPL, ADAM15, EFNA1, CRIP1, VEGFB, BMP7, ENTPD2, NPDC1, DCST1-AS1, TEDC1, GREP1, ATP5F1D, LINC02288, RN7SL219P, NANOS3,
ANKRD39, LINC01977, NHERF2, ANKRD23, NPW, ZNF598, LINC02874, LINC00592, BMP7-AS1, MIR6510, DPM2, LTBP3, N4BP3, TRMT112, PRDX5, ZFP36L1, SLC50A1, PKMYT1, PRDX2, EEIG1, CLDN9, KRT80, NHERF1, MIR3615, LMAN1L,
AHNAK, PPP1R9B, TBX2, CSRNP1, ZNRD2-DT, ZNRD2, DNAJC4, TBX2-AS1, LINC02875, CBARP, NIBAN2, CLDN6, MATCAP1, TNFRSF12A, FAM89B, THOC6, HCFC1R1, RORC, METRN, MIR6822, ZNF385A, CIRBP-AS1, RN7SL215P, PEDS1-UBE2V1, DLX4,
PEDS1, COL9A3, CPLX3, MIR23A, MIR27A, TLCD1, SAPCD2, MIR24-2, MIR4648, DPM3, ANTKMT, RNU7-14P, MIR4513, PPM1N, OGFR-AS1, EXOC3L1, EHBP1L1, OGFR, CRACR2B, CDK5, FUT7, SREBF1, SLC4A2, MIR181C, SLC1A5,
SLC48A1, RN7SL636P, HES1, MIR181D, JUP, MCRIP2, METTL26, E2F4, RNU6-450P, SAMD14, CD151, NEK8, RHOC, MALAT1, RNU6-1238P, PTK6, ERCC1, C2CD4D, CBX8, RNU6-1313P, MIR6747, LINC01762, DLX3, PNPLA2, DCST1,
DCST2, PMEPA1, FBXL16, RNASEH2A, CLCF1, NKILA, PRR15L, PIP5KL1, HSPB1, EEF1G, PLCD3, ACBD4, CBX4, TRPT1, ERLNC1, PAQR4, TBC1D10C, MRGBP, PITPNM2-AS1, HR, ABCA2, NUDT22, PRRT2, ELMO3, RTN2,
SNORD4B, SYS1, PARD6B, MAZ, MIR4728, MIEN1, SGCA, SNORD42A, WDR90, MLPH, TRAF4, KRT7, PAGR1, ASIC3, LINC02908, LINC00899, LFNG, HAGHL, CCDC78, SLC26A1, PIM3, SRMS, FOSB, HEXIM1, CSRP1,
GPR37L1, PLXND1, EXOC3L4, SNORD4A, FNDC11, SYS1-DBNDD2, METTL27, CIC, MIR21, WFIKKN1, MIR328, RPS21, PGAP3, SNORA52, ABHD11, FASTK, LAMA5, REEP4, PRR34-AS1, IER2, MIRLET7BHG, STX10, KRT18, MIR193A, GRB7,
AKT1, PRR34, TMEM63A, BICDL3P, DNAJB1, SEPTIN1, MIR639, CSK, BCAR1, FAM174C, MIR6821, PUSL1, FOS, TMUB1, PHLDA3, SSTR5, SSTR5-AS1, SLC16A5, CRABP2, MAFK, GPT, MVP, RNU6ATAC7P, KRT8, UAP1L1,
LINC01754, ZBTB42, PIDD1, LINC01342, CARNS1, RPLP2, PELATON, TCEA2, ACAP3, PLEKHG6, SOX18, SLC33A2, CCDC85C, PPM1J, TMEM184A, SFXN3, PDZD7, RN7SL265P, IDUA, AP1S1, MIR33B, GPR84, HOTAIR, DGKQ, RNF224,
TNK2-AS1, KREMEN2, METTL25B, CDC42BPG, CDK5RAP3, ISG20L2, CYSRT1, GRHL2, MIR6777, RNF208, PREX1, SNORD42B, CUEDC1, MIR4653, NOL3, NDOR1, MIR4292, TMEM203, LSM4, ZNF48, RABL6, AJM1, HOXC11, ZNF771, HOXC10,
AGAP3, VASP, PPP4C, MIR3188, RN7SL752P, TPRN, CCDC183-AS1, HOXC-AS3, ERF, MIR6726, ALDOA, JUND, RMND5B, SDC1, TRIB3, LRATD2, POLR2L, SYNGR3, BICDL2, TSPAN4, SCYL1, AGPAT2, MYL11, SLC34A3, MIR6727,
RN7SL473P, CYB561, LINC01270, TMBIM1, KRT13, PHPT1, ZBTB7B, TBC1D10B, MRPL58, CDT1, TUT1, RPL23A, MEF2D, MIR6811, SP6, TNK2, ACTN4, NAT9, RAPGEF3, PPP1R16A, TECR, TRIM47, CCDC183, SLC38A12, BLOC1S4,
SPATC1, MIR6882, PPP1R37, PPP1CA, PRRC2B, ERBB2, FGFRL1, FOXH1, PARP10, PPDPF, HOXC9, VGF, PCAT1, MIR6887, CDR2L, HOXC6, MIR196A2, TSC2, TBX6, CXXC5-AS1, UBC, HNRNPF, EML3, PDK2, GFER,
LINC00677, NOXO1, ROM1, MAMDC4, HOXC-AS2, RN7SL600P, LINC01273, ZNF213-AS1, MIR5188, MTA2, GEMIN7-AS1, TNFAIP2, BRF1, ADCY6, LINC01730, NTHL1, CA4, RAB34, CALML3-AS1, CALML3, HGH1, MRFAP1L1, RN7SL499P, TONSL, RIPOR3,
RPS10P7, FXYD3, MIR4257, UBE2V1, ACTB, TONSL-AS1, ULK3, HOXC-AS1, BMF-AS1, MIR6893, RALB, MRPL24, KRTCAP2, MIR1204, CELSR2, TRIM46, TMEM141, PSMG3-AS1, HEXIM2, KIFC2, COMTD1, ZFTRAF1, PTTG1IP, PSRC1, RNU6-993P,
MROH1, NAB2, SLC2A10, TUBB4B, RARA, RN7SKP239, PADI3, RN7SL513P, MIR3616, CXXC5, PWWP2B, TM7SF2, RAI1, ELL, ADAMTSL4, STX1A, SSNA1, LINC01220, PVT1, ANAPC2, ZG16B, PNPO, MIDEAS, PSMG3, TLCD3B,
SP2-AS1, WDR24, RNA5SP45, NEMP1, TAFA3, KRT7-AS, ARHGDIA, ZNF213, RHBDF1, PRSS22, MIR554, AP5S1, ALDH3B1, SNAI1, IL40, NKPD1, NACC2, WBP2, RPS6KB2, VPS28, LINC02354, PGPEP1, MPG, ALYREF, SLC25A10,
CDC42EP1, ANAPC11, DIPK1B, GRAMD4, RHOT2, BCAS4, SERPINE1, TUFT1, TAGLN2, WNT7B, JMJD8, NES, MIR4686, PACS2, PAK4, TMEM250, ISG20, ZNHIT2, POLD4, STUB1, SNORD83B, TH, NRSN2-AS1, LINC00974, DDIT4,
YPEL3, MIR1199, GSK3A, PRCC, B3GAT3, IER5, NPB, MIR4725, MAPK11, NTMT1, MISP3, RECQL4, ETNK2, MIR5093, CIAO3, CEBPB, ST6GALNAC4, LRRC14, PNMT, MIR365B, TNS3, TPD52L2, NRSN2, TSPAN14, MIR6732,
HSF4, RHBDL1, MIR3972, CEBPB-AS1, ABHD16B, ZMIZ1, PRCD, DDIT4-AS1, HOXC8, LMNA, INTS11, CPTP, KRT86, GADD45B, STPG3-AS1, MAPKAPK3, MESP2, PDLIM2, LINC01451, NELFB, KAT8, TCAP, ENDOU, CISH, SCRN2,
TSPAN15, CIMIP2A, EDN2, LINC01271, RPS6KB2-AS1, UNC13D, BAHCC1, IER5L, STPG3, MEX3A, ATOH8, C19orf33, ARMC7, SFTPC, ST3GAL4, GSEC, ZMIZ1-AS1, SNORD83A, LGI3, RNU6-362P, TFF1, LINC00111, CELSR1, MIR4284, PYGB,
ITGB2-AS1, CCDC88B, LENEP, SLC39A4, C9orf50, P4HB, ANXA9, RN7SL66P, KCTD2, ADAMTSL4-AS1, NFIC, TBC1D24, CALML5, SPNS2, NUDT18, UNC93B1, ZNF775, C12orf57, RNU7-1, STRA6, IQCN, CCDC33, CDC25B, TTC31, CENPB,
PRSS21, SLC25A25, NAIF1, PTPRCAP, SNORA80C, MRPL53, NDUFS8, MAN1B1-DT, TNNT2, CCDC142, TOR4A, MAN1B1, PAXX, HDAC7, MARK4, CLIC3, ZC3H12A, FLYWCH2, TOB1, NTN3, PRR19, GEMIN7, SOX13, RNU6-929P, MIR7155,
LITATS1, AQP3, PTPN6, SACK1A, MRPL49, MMP25, MIR4740, TOB1-AS1, CYGB, STK11, CABLES2, TMC6, RNU6-927P, C6orf132, C8orf58, SLC6A6, FAU, MIR4724, TNRC18, LINC02870, C19orf67, LINC01522, IP6K3, KIF22, SNHG16,
NINJ1, VESTAR, ANKRD13D, THEM5, SYNGR2, SERPINA3, MRPL12, CENPA, SLC35F6, KCNK7, SNORD1C, EDF1, C1QTNF8, MIR6827, MOGS, S100A16, CERS2, SPDEF, MIR126, LCNL1, S100P, IFFO2, MIR5787, FBXL18, HOXC4,
HID1, NR4A1, IL11, SERTAD1, RARA-AS1, ATP5PD, BCAS1, MIR7113, NEAT1, CARD19, MIR4692, SYT7, SLC25A22, LLGL2, MPRIP-AS1, AFAP1, SAMD1, HPN-AS1, MIR612, SNORD1B, FBXL19, CABLES1, FXYD1, RARG, SIVA1,
TMC8, FBXL19-AS1, ACTL10, KAZALD1, PAFAH1B3, ITPRIPL2, S100A14, SNORD1A, PKP1, SLC2A6, TJP3, BCKDK, GPR146, HS6ST1, HOXC12, GNAI2, TAS1R3, SCNN1D, MIR6784, SBNO2, SNORD3J, SMAD3, CPSF1, SPEF1, SMCR2,
SEMA3B-AS1, MIR6513, CDKN1A, SEMA3B, TST, LINC01523, PANDAR, MIR4691, MIR4756, TRAPPC6A, SSH3, PANO1, FXYD4, GARIN5B, ARL8A, PTGDS, BLOC1S3, RN7SL619P, TMEM190, ABCB8, RNU6-147P, MPST, LMF2, RIN1, NCAPH2,
LBHD2, CORO1B, LAMA5-AS1, TMEM132A, ARRDC1, RN7SL573P, C1orf159, ZNF296, LINGO4, MIR152, ADSS1, S100A1, BEST2, CASTOR1, MBLAC1, ECE1, SAMD11, UCKL1, EPN3, CYP24A1, TMEM185B, FBLN2, RHOV, LINC02692, LAD1,
SNORA17A, C20orf144, HID1-AS1, LINC02481, RHOD, OVOL1-AS1, ATP9A, POLR3K, COPZ2, SLC2A1-DT, C20orf204, S100A13, MESP1, ACSS1, FASN, SLC2A1, TBL3, CHTOP, SLCO4A1, TNFRSF1A, MARCHF9, PRKCD, SNORD43, MIR6768, MIR645,
CFAP45, TMA7, MIR339, NUDT8, NECAB3, CCDC51, BRMS1, MIR4259, BAHD1, NRL, BTBD19, UCKL1-AS1, KLF9, DCAF11, C20orf181, CDK4, FLAD1, NCOR2, LYPD2, SNRNP25, ATN1, ID3, MIR6787, RNF181, LINC00887,
VAMP5, CD9, LINC02489, CAPN2, NUTF2, SNHG7, TMEM210, AXIN1, MCL1, MIR6829, THAP11, DVL3, KLF16, CENPT, APRT, WBP1, TM4SF1, PLA2G15, LGI4, DYNLT4, LAMTOR4, TM4SF1-AS1, PRSS8, COX6B2, MAPK12,
SMIM5, GRAMD2A, PIP5K1C, SPIRE2, ETV3, OVOL1, BMP1, CTSD, ISYNA1, CACNG4, MRPL28, SLURP2, IBA57, IBA57-DT, ZFP36, BTG2, BIRC7, ALDH4A1, RTN4RL1, CARINH, TBX10, BTG2-DT, CACNB3, LINC01348, CRTC2,
B4GAT1, RNU6-563P, MIR4738, BCL3, PFDN4, UNK, MIR6737, MSLNL, REPIN1, IMPDH1, RHOF, MIR3196, CBX2, HNRNPL, PLXNB1, LRRC45, DCTPP1, SNORA70, TAFAZZIN, ULK1, EHD1, TBX1, CREB3L1, MIR6872, DNASE1L1,
GRK2, ATG9B, FXYD7, P2RY2, PCK2, TRIM41, NUAK2, GJC2, ZMYND19, MIR4638, TSKU, RPL3, MUC1, AGAP2, NRARP, TRADD, H3-3B, CHTF18, TMEM109, SLC25A25-AS1, RPUSD1, GADD45G, KMT5C, TEDC2, LRRC26,
CENPX, P3H4, MYBPH, RNU7-103P, HDAC11-AS1, IRX4, FKBP10, MIR4530, LINC01089, CD2BP2, PCYT2, CAPN5, PROCA1, LINC01786, ATRIP, LRRC46, ABALON, LINC00336, MRPL10, SP2, CCAR2, ARAP1, RN7SL391P, E4F1, SAE1,
HDAC11, TFAP2A, ARHGEF17, FITM1, ITGA3, FIBP, CCDC85B, VILL, AMOTL2, IL17RC, SETD1B, ZC3H4, NCOA3, SNED1, MIR3621, STARD10, FBXL8, PALM3, LINC02205, EGFL7, RNU6-384P, TRIP6, ATP2B4, PSME1, TFF2,
RN7SL346P, DRAIC, NFE2L1, TMEM238, UBE2J2, TP53RK, SLC25A29, FANCA, STARD3, DPH1, ERLN, TSPAN31, MIR7111, RAD9A, MIR6875, SLC7A6, AP2M1, RPL10A, GDF15, MIR6813, INS, ASB13, LRP1, RNU6-497P, PI4KB,
INO80B-WBP1, MIR345, RNA5SP233, ITGB7, INO80B, CARD10, JADE2, MIR6751, CD248, TFAP2A-AS1, BBC3, INS-IGF2, FAM131A, MAVS, ITGB2, RN7SL684P, PACSIN3, CRISPLD2, GPSM1, LINC01978, RNU6-882P, CTF1, ZNF205, RPL28, C16orf86,
GALK1, ENKD1, KCNH2, RPL10, MIR6849, TSNARE1, MIR1234, CYP2W1, LYNX1, ZNF512B, USP39, LYNX1-SLURP2, TRIM65, LINC02289, PPFIA3, LY6D, TCIRG1, ESPN, BCL7C, EEF1A2, HES2, MIR92B, ZFPM1, WIPI1, MIR4252,
SOCS3, GPER1, VEGFA, S100A6, TAF6, PSAP, CREB3L4, C19orf73, YTHDF1, TJAP1, TMEM150A, UQCC2, DNLZ, CD63, TSEN54, BFSP1, LINC01979, SLC16A3, CNPY4, TUBG2, KRT78, DSTN, TMEM91, ARID5A, GPR137B,
C15orf62, MIR4658, TACC3, TMEM129, CLCN2, RGS16, TRERNA1, POLR2H, GNG13, ARHGEF19-AS1, FKBP8, RTL10, HM13-AS1, MIR4258, EMC9, GNB1L, LINC00659, SHARPIN, MIR662, PACSIN2, MIR6088, RBM38, EFNA2, HAPLN2, GNA13,
KCNN4, WDR97, CASKIN2, SLC39A1, SLURP1, NAT16, DNASE1L2, MIR762, SEMA4B, PDGFA, CTDSP1, BCL2L1, CT62, OGFOD2, RHOB, PGP, CABP4, SPINT1-AS1, LASP1, LDLRAP1, RNA5SP429, COL2A1, KLF10, PLEKHG2, BCAN,
MDS2, LRRC24, SNORA11B, SCO2, TGFB1, BAIAP2, GPR152, PTGES2, MIR939, CKS1B, SLC38A2, BAIAP2-DT, PTGES2-DT, MIR26B, EMD, SPINT1, INTS1, TBX4, SHC1, PRPF19, CHST15, MSLN, ABHD17A, SERTAD3, TACR2,
SSBP4, MIR3190, RNF151, PARD6A, RNU7-173P, RNU6-961P, NOC2L, CSAD, LINC00482, ACD, ZNF740, E2F1, TRAPPC14, SYVN1, LINC01686, CFAP418-AS1, SLC38A3, CDC42EP4, KLHL17, MIR375, MIR192, SEMA3F, FOSL1, FTH1, ACY3,
MIR6808, GANAB, RNU6-487P, S100A5, SLC61A1, MYO15B, LINC01629, LINC02099, HSP90AB1, MYEOV, LZTS2, NDST1-AS1, YIF1B, RN7SL140P, PLK3, FOXK2, TMEM106C, MIR194-2, LBX2-AS1, NDST1, KCTD15, RNU6-968P, EPHA2, RPL18, NHSL3,
LINC00589, SPHK2, CRELD1, SEMA3F-AS1, MAF1, RDH5, SPATA20, PEX10, REXO1, FIBCD1, RNU5E-6P, CDHR2, SYT12, COX19, MIR7703, TTYH3, CTDNEP1, AP2S1, ARRDC1-AS1, TRIM8, RN7SL541P, TXNIP, ID1, TMEM270, ZNF747,
BRICD5, EHMT1, POLR3GL, ANKRD34A, CDH1, ELP5, LBX2, LSMEM2, NAA80, HYAL3, SPAG7, MAB21L4, PPP1R1B, HPCAL1, CTSZ, CLMB, MIR4754, SUSD2, RPS5, TREX1, FLNA, ZNF692, ZNF652, DAZAP1, TENT5C,
CDC20, DENND4B, MYO18A, FOXO6, PRICKLE3, PRR25, PLEKHH3, DIDO1, IFRD2, MIR6805, AP5B1, ACTN1, DBP, OVCA2, GID8, ZDHHC7, ACTN1-DT, CATSPERH, TMEM134, PRELP, ESRP2, RNU7-38P, VPS51, CCDC9, CIPC,
SNORA78, SRRT, PTRH1, PHF23, SH3BP2, CCDC106, SNORA3C, GIPC1, TOMM40, ACY1, ABHD14B, CTSW, SNHG9, LGALS1, ELN-AS1, MIR5581, GSN-AS1, S100A10, RPS2, COXFA4L2, EPPK1, RAPGEF1, GNA12, KCNK6, VDR,
CEND1, HES4, MAP3K11, RNU6-1113P, MIR6734, INSIG1, BHLHE40-AS1, NR1D1, CEBPE, GABARAP, MIR6745, ADCK5, CHCT1, SACK1E, CACFD1, ISG15, ATP6V0C, TRIM7, MIR301B, MIR6864, P2RY6, SNORD66, RAC3, TLR9, MIR130B,
RGS9, GSTZ1, POMT2, PRR7, HOXD11, EEF2K, RNF31, TRAF2, RN7SKP69, LCN15, HOXD10, MYH9, ZBTB7A, PCNX3, C8orf82, MIR3193, STAT6, TK1, ITGB4, DOK7, FSCN1, AFMID, FADS3, HK2, MIR8085,
BIK, MIR6865, E2F2, FRMD8, SOX12, HOXD12, MTSS2, MIR200CHG, FLVCR2, TTC16, BSG, TYMP, ARHGEF19, ZNF768, PSME2, SHMT2, ATF4, VAMP2, CYBA, DVL2, NUDT14, ADISSP, MIR647, PRX, JRK,
PRR7-AS1, MT-TG, MT-ND3, ABHD14A-ACY1, ZNF581, GCHFR, MT-TR, LINC01298, RNA5SP124, GADD45GIP1, MT-ND4L, MIR3074, RNU1-38P, PLP2, NFE2, RNU1-108P, MT-ND4, ZNF580, RGS19, RN7SL444P, COPZ1, KRT36, FERMT3, ZNF837, PGAP6,
ST6GALNAC6, ELOVL1, GNAT1, MIR27B, SUPT4H1, PLEKHN1, MIR194-2HG, RAB40C, MT-CO3, MIR23B, BHLHE40, TMEM105, PPP1R15B, SPATA2L, OPRL1, SAMD10, FBXL9P, MDP1, VKORC1, SUSD3, MT-TH, TMEM208, FOSL2, MIR200C, MT-TS2,
MT-TL2, YIF1A, MT-ND5, CYP27B1, PCBP4, MT-ATP6, DDB2, LINC00315, TFAP2C, MT-ATP8, GDPD3, TUBB1, LIN7B, MT-TK, LINC01962, RN7SL45P, ZNF764, PPP1R27, PTPRJ-AS1, PDLIM4, HRC, MIR6838, ZNF672, KIAA0513, RHPN1,
MIR3189, ASS1, KCNIP3, RN7SL356P
